TFDP1 (transcription factor Dp-1)
Homo sapiens, ChEA3 tissue library, innate immunity

Content: genes co-expressed with the factor in samples of this tissue

Co-expressed genes (300):
CDC25A, MCM4, CSE1L, NCAPG2, TICRR, ATAD2, SF3B3, SRPK1, SKA3, PAICS, PBK, TOP2A, SHCBP1, AURKA, KIF11, NUF2, TIMELESS, GINS1, RUMY3, SIGLEC29P, KIF2C, SIGLEC28P, POLQ, PRAC2, PUS7,
KIF14, ASPM, MKI67, NUP205, NCAPD2, HMMR, SNX18P7, KPNA2, SLFN13, CEP55, IFITM5, PRC1, TTK, BRCA1, PARPBP, CDCA2, CDC6, VARS1, STIL, MNX1, DTL, RFWD3, CIP2A, DEPDC1, TPX2,
TMPO, NCAPD3, RAD54L, PLK4, NUP153, FOXM1, BUB1B, PA2G4, HEATR1, UTP20, CS, ORC1, CYB5B, DUSP5P1, MCM6, NCAPG, AC005682.6, TCL1B, RP11-551L14.8, PRR11, CCT5, PRPF19, TUBB, KNL1, PLK1,
CHAF1A, NKD2, RP11-599J14.2, ANLN, RP11-381E24.1, BAZ1B, DHX9, BUB1, PGAM5, MCM8, UHRF1, GCSHP5, INCENP, UBE2C, MCM10, MND1, MBTPS1, CDCA8, CCT3, FANCI, CENPF, UTP4, RP11-325P15.1, NAT10, TUBA8,
ONECUT2, NDC1, CCT2, PDCD11, DLGAP5, GAS2, NUSAP1, SMC2, KNTC1, HSP90AB1, E2F8, GLT1D1, MYBL2, LRRC59, TRDJ3, DDN, WNT10B, GTSF1, GEMIN5, GMNN, ARHGAP11A, ZNRF2P2, TCL1A, BRI3BP, NLRP6,
CCDC68, RPL12P10, MDC1, NOLC1, IGLL1, ERLEC1P1, CENPN, ADAMTS18, UBE2T, SPAG5, MAD2L1, DKC1, LCT, BLM, TRDC, ESPL1, WDHD1, EXO1, NUP160, RUMY4, DDX18, NEK2, RUMY2, TERT, ACRV1,
RRM1, MCM7, DLX1, KIF15, MELK, KIFC1, RAN, GMPS, URB2, HOXB4, KIF20B, RP11-520B13.8, RCC1, BRIX1, CENPA, SGO2, SPDL1, C12orf75, MTFR2, MYBPH, PRKDC, RP11-415I12.2, HPDL, XPO5, NSUN2,
CENPE, HSPD1, BAIAP2L1, TSSK5P, GTSE1, BORA, SNX25P1, DDX21, CDK1, CCNB1, AHCTF1, GNG13, ATP2A2, RP11-22B23.2, RP11-540B6.3, NUP155, PSME3, FAM81A, TRDJ2, NOP56, MCM3, RACGAP1, ARF3, METAP1D, ANAPC1,
PRPF8, FAM220CP, DSCC1, LBR, CKAP2L, TIGD4, PKN3, RPL6, TBX20, CKAP2, GART, USP10, EPRS1, ZWINT, RAD54B, SMARCD1, DNA2, FEN1, HMGA1P8, POLR3B, HNRNPAB, UBE3C, NOL11, TDG, UCK2,
RP11-326C3.4, KIF4A, POLE, USP1, DNAJC12, FANCA, PARP1, HNRNPC, TUBA1B, ZNF367, RFC3, KHSRP, ERCC6L, KMT5A, KAZALD1, RP11-38J22.2, NOM1, DCAF12, DEK, GANAB, TWNK, PIP5K1A, LRPPRC, SPDYE12, SMC4,
PPAT, KPNB1, ELAVL1, RMI1, FARSB, SLC7A6, ZNF705EP, TRDJ4, NOP14, TCP1, XRCC6, DNM1L, CDT1, PDLIM1, ZBED1P1, RBL1, FANCB, ESCO2, DHX15, KARS1, HNRNPA1, AC108463.2, ILF2, VN1R51P, KHDRBS1,
PFAS, DHFR, CH507-236L23.2, CH507-338C24.2, ALDH18A1, DCLRE1A, GCN1, BNIP3P11, HSPA8, RINT1, UBA2, FAM111B, RP11-551L14.7, CCT6A, PPIL1, POGLUT2, IGLJ1, PTMA, VN1R42P, KIF18A, WDR3, GOLGA8UP, SENP1, EIF3C, NELFCD
